Highly expressed in Mesenchymal stem cell derived adipose tissue
Rattus norvegicus, miEAA, Cellular miRNAome Highly expressed mature

microRNAs (11):
rno-let-7c-5p, rno-let-7f-5p, rno-let-7i-5p, rno-miR-100-5p, rno-miR-10a-5p, rno-miR-10b-5p, rno-miR-127-3p, rno-miR-22-3p, rno-miR-222-3p, rno-miR-92a-3p, rno-miR-99b-5p
